Disease: MIGRAINE, FAMILIAL HEMIPLEGIC, 2
Species: Homo sapiens
Database: DisGeNET, all sources
UMLS: C1865322
Class: Disease or Syndrome

Score 0.3 or more (1):
ATP1A2

Score below 0.1, mostly text-mined (5):
CACNA1A, ATP1A3, DPEP1, KCNN3, NELFE
